Gene set: Osmotic Diarrhea
Species: Homo sapiens
Database: Harmonizome dataset DisGeNET Gene-Disease Associations
Description: Osmotic diarrhea is a dirrhea where diarrhea occurs when too much water is drawn into the bowels. This can be the result of maldigestion (e.g., pancreatic disease or Coeliac disease), in which the nutrients are left in the lumen to pull in water. Osmotic diarrhea can also be caused by osmotic laxatives (which work to alleviate constipation by drawing water into the bowels). In healthy individuals, too much magnesium or vitamin C or undigested lactose can produce osmotic diarrhea and distention of the bowel. A person who does not have lactose intolerance can have difficulty absorbing lactose after an extraordinarily high intake of dairy products. (Human Disease Ontology, DOID_0050130)
Link: https://www.disgenet.org/browser/0/1/0/C0267556
Set type: disease
Association: gene-disease associations curated from genetic association studies
Measurement: genetic association by data aggregation from genome-wide association and other genetic association studies

Genes (4):
- WNT2B (Wnt family member 2B)
- SLC5A1 (solute carrier family 5 member 1)
- CLDN2 (claudin 2)
- STXBP2 (syntaxin binding protein 2)
